Organism: Caenorhabditis elegans
Source: GTRD 18.06 (part 1 of 2)
Method: at least one ChIP-seq meta-cluster of the factor in the promoter, -1000 to +100 bp from the transcription start site

Bound genes (4348):
rpl-26, gsa-1, 21ur-8627, mrpl-12, C51F7.4, F58D5.t1, luc-7L3, ekl-1, nhl-3, W06H8.12, B0336.12, snr-7, 21ur-10291, lin-36, T28F2.2, rab-11.1, 21ur-3019, pri-2, B0041.8, apg-1, H35B03.2, hmg-11, T01B4.7, T24D8.14, W02H3.t1,
noca-2, F10E7.5, F32A6.12, rpl-5, spe-48, bra-1, mrps-35, lpd-6, unc-115, F29A7.4, F57F5.t1, wrm-1, T21B4.18, rpn-13, hip-1, npp-6, C39E9.12, dpm-3, F25D7.11, mdt-1.2, C14B1.3, DL2.2, prp-9, 21ur-9999, Y38E10A.t1,
sdc-1, dhs-8, 21ur-14129, VF15C11L.1, got-2.2, rpl-8, evl-14, W02B3.3, spc-1, erfa-1, F54C4.4, C24H12.4, chaf-2, mab-20, F08B6.1, F35H8.t1, Y47G6A.14, nhr-48, Y94H6A.3, wdr-23, sftb-6, F08G2.10, rbmx-2, ccz-1, ZK484.9,
F12F6.13, nrde-4, 21ur-13014, tag-30, 21ur-2072, skpt-1, enu-3.1, atg-16.1, F22F1.3, ZK1290.5, F57B9.1, sir-2.1, nucb-1, snx-3, W09D6.t2, athp-1, eif-3.C, F36A2.9, srd-4, umps-1, Y50D4C.10, F02C12.3, col-93, npp-20, swt-1,
tag-52, ubr-4, pat-4, 21ur-8660, C42D8.14, lsy-2, rbg-2, ears-2, farl-11, bcat-1, ZC412.13, paqr-1, gut-2, 21ur-7725, C24H10.2, clp-2, pgk-1, arrd-21, F48E8.8, ZK287.7, gldr-2, F39H11.1, Y55F3BR.1, F09E5.3, aldo-1,
cec-3, Y32H12A.8, T01C3.2, Y25C1A.8, ipla-7, exoc-8, hrg-1, Y71H2AM.6, B0523.6, F11H8.t1, F37A8.5, rps-14, rom-5, reps-1, cest-5.1, cic-1, C04A2.11, C39F7.7, B0491.6, F52D10.12, F25F6.t2, rpl-41.1, R11B5.t1, H01G02.9, C14B9.t1,
glit-1, pus-1, unc-36, K02B2.37, acdh-13, C28G1.8, T04G9.6, vang-1, Y97E10AR.1, tost-1, hmg-4, uvs-1, algn-10, rpl-23A.2, psf-3, sgn-1, Y75B8A.31, F52C9.10, rps-27A, K10D2.5, 21ur-1656, R06C1.8, F26F4.14, mff-2, hxk-1,
lido-18, mdt-6, C02B4.9, pals-27, F35H8.10, ipla-2, 21ur-7639, kin-14, asg-2, pak-2, M01F1.4, jmjc-1, utp-20, 21ur-13468, rpt-6, rsp-7, lin-10, acl-1, madd-3, mdt-18, C36E6.2, emb-1, cyk-3, R07E5.7, gmn-1,
vps-4, akap-17A, app-1, F56B3.11, C02F5.15, K11E4.10, linc-54, 21ur-11826, cox-6C, unc-26, F53H1.3, C45B2.6, egg-5, cdk-11.2, let-607, rps-8, M02B7.2, dcaf-1, arx-5, F53B3.10, 21ur-2237, B0478.25, C06A1.9, coa-5, pdi-2,
21ur-7009, his-24, lin-13, vps-33.2, rbm-39, arv-1, lgg-1, F31B12.3, let-721, eef-1B.2, C28A5.7, ubh-4, F38E11.25, pde-4, H06I04.13, dnc-2, C26F1.3, T04C12.22, chch-3, mcm-10, F17H10.1, F54C9.17, T08B2.t1, nac-3, C27A2.t1,
F18H3.4, C02C6.11, T22A3.t1, mig-22, sec-62, W01G7.4, gcy-33, F11A10.9, C08D8.3, 21ur-6245, pghm-1, nhr-14, T28B11.13, F35A5.8, 21ur-10205, T27A3.9, T03E6.13, grld-1, T07D3.12, Y41D4A.6, tag-340, nmtn-1, K10H10.11, C26B2.7, cyc-1,
xpo-7, pas-5, C17C3.23, mir-239.1, C02B4.t1, Y4C6B.t1, rad-51, mppb-1, nxf-1, R03H10.6, abl-1, nspf-1, H09I01.4, nucl-1, K02A6.3, pole-1, gpa-1, Y105E8B.11, col-71, F59C12.t3, F22D3.7, 21ur-14025, vps-32.1, Y38F2AR.17, fkh-7,
acs-2, ZK524.4, nsun-5, ZK637.14, C29E6.13, R04D3.t2, C02B4.13, sod-2, pas-3, B0350.t1, tbc-6, spat-1, E01G4.7, mars-1, vps-39, K02F3.2, thum-1, Y69A2AR.41, Y105E8B.7, ddo-2, mir-2214, F26D11.15, 21ur-4138, unc-59, ddx-46,
21ur-14027, tgn-38, Y81G3A.1, sas-4, swsn-4, F53C3.1, 21ur-1087, B0303.4, dnj-9, K08B12.6, nduc-2, nduf-2.2, fib-1, orc-3, prp-40, F59C12.11, eif-3.D, F09C8.2, 21ur-10079, coa-3, mrps-16, T08B6.64, syd-9, ZK1320.11, R06F6.12,
gfl-1, F33C8.7, C08F8.9, spo-11, cacn-1, lmd-3, C09H10.5, zip-9, polk-1, ama-1, F38A5.2, W04D2.7, rps-26, T06D8.11, M18.6, snpc-1.1, nasp-2, tipn-1, B0212.t1, 21ur-4000, 21ur-12090, F33C8.9, try-3, 21ur-6358, Y110A7A.24,
K01A12.t2, snr-2, K08D12.3, Y73E7A.1, nhr-78, metl-1, C27H6.5, clec-53, K02G10.9, F38G1.t2, mppa-1, lgg-3, Y47H9C.8, smg-2, hpk-1, atp-1, F53C3.6, C17H12.35, hmgs-1, egrh-2, rps-28, mir-52, gsy-1, ttc-37, F57A8.1,
T22F3.t2, tom-1, 21ur-3240, akap-1, F56A8.10, H06I04.12, vig-1, par-2, lfi-1, manf-1, pdhk-2, dhc-1, srh-16, rme-4, nhr-237, R01H2.8, trap-3, T03G6.t1, F41D9.t3, ppgn-1, Y59A8B.24, mir-56, K08E7.11, his-35, F57G12.1,
spk-1, wapl-1, inx-7, dhhc-9, T07E3.4, F46G11.t1, 21ur-7216, ZK112.4, W03H9.2, pinn-1, Y48G8AL.18, aak-2, 21ur-14806, W06H8.17, icd-2, mir-5549, strm-1, hcf-1, 21ur-11432, T21B4.t1, rps-29, usip-1, W04A8.6, F30A10.16, sec-61.B,
T03F1.12, 21ur-11063, fbxa-153, nkb-3, T19A6.1, F31E8.14, W09G10.t3, F22F1.5, ima-2, E01A2.9, rbm-3.1, C05D2.16, clic-1, C47E8.4, 21ur-62, tre-1, ZK973.1, F54E7.11, abcf-3, C38C6.t1, F32E10.10, K02F2.5, 21ur-15028, tos-1, K04C2.t1,
F07E5.5, kin-10, nhr-15, H36N01.1, K08F4.14, F13D11.9, 21ur-7817, aco-2, ech-2, F01D5.14, fbxc-19, M163.19, R05G6.5, epc-1, T19C3.11, ZK1236.5, F13D11.12, Y7A9D.64, tars-1, cdkr-3, nhr-228, C52B9.4, lmp-1, F09C3.7, snpc-3.4,
T01A4.6, ZK265.10, bcmo-2, Y17D7C.9, WBGene00010429, F21C10.3, T27A1.1, 21ur-1815, F21C3.t1, K08F9.4, F09B12.5, H04D03.5, 21ur-12913, ubc-19, C04C11.8, ubxn-1, rsp-8, 21ur-14312, sftb-1, eif-6, dscc-1, mcm-2, iff-1, hyls-1, K02A4.4,
F29B9.11, lin-40, B0041.9, ZK622.1, ckb-4, C28G1.9, F20D12.12, ant-1.1, C03B1.16, hrpa-1, mrpl-18, rab-18, T04C10.7, 21ur-3741, C33A11.2, npp-13, mec-12, lsy-13, T24B8.12, tin-9.2, rund-1, unc-1, mir-54, mak-2, F08H9.11,
R04F11.2, set-6, nxt-1, emb-5, his-72, cpz-1, sls-2.9, F54H12.9, F44E5.4, T01B10.14, cox-5B, Y50D4A.4, apb-1, orc-1, fbxa-3, rpl-18, piga-1, F42A10.t1, adm-4, abhd-5.2, W02H5.11, algn-5, T27A3.12, F07A11.9, F30H5.4,
D2092.13, rbg-3, F54C9.12, act-1, lipt-1, dhs-25, sas-6, panl-2, 21ur-2599, mib-1, M117.1, scc-1, vps-25, K07A9.5, C06G4.t1, F53H4.4, F46F11.7, rop-1, ash-2, spdl-1, T22A3.11, ins-39, W06B11.7, famh-136, 21ur-409,
E02H1.1, Y50D7A.8, C27A2.10, glr-6, Y51H4A.939, nhr-119, Y71G12A.4, let-413, F44A2.t1, 21ur-9042, fubl-3, gst-43, C16B8.t3, F33A8.11, lit-1, mir-8186.2, C05B10.19, syf-2, C16H3.6, sre-23, rsu-1, 21ur-844, Y51H7C.7, cwf-19L1, ZK867.8,
Y73B6BL.29, lim-9, lntl-1, fbxb-58, gst-20, F16A11.5, eef-1B.1, atp-3, F56A12.8, F28H6.4, F25G6.9, T26A8.6, sec-3, 21ur-13046, F46G11.19, pcn-1, trpp-10, czw-1, flwr-1, dsh-2, K07A1.19, 21ur-7637, ptrn-1, R05D7.2, suf-1,
LLC1.120, nduf-11, daf-10, madf-10, T11F1.10, vtip-1, arx-3, 21ur-11572, lin-66, lpd-3, mrpl-28, C07H6.15, 21ur-15419, mfsd-13.1, C25A11.2, Y97E10C.1, vab-10, linc-81, unc-45, tmed-10, Y38E10A.22, F38H4.15, unc-24, smap-1, T06E8.2,
B0350.84, VF23B12L.1, eef-1G, Y39B6A.43, F41D9.t1, F41D9.t2, fipr-17, 21ur-8796, asb-2, suco-1, rbm-7, T24H10.11, 21ur-9021, mtss-1, 21ur-6681, Y92H12BM.1, T28F4.1, sec-22, snap-1, ugtp-1, F48E3.11, C02B4.3, cav-2, ergi-3, B0495.9,
vnut-1, 21ur-944, ZK678.t1, dnj-5, F28C6.11, T01H3.7, attf-5, 21ur-11359, F44E7.17, T04C12.18, rsl-24D1, mut-15, F10E9.16, vps-28, fan-1, misc-1, 21ur-6942, bre-4, F40H3.15, csn-1, ocrl-1, gly-9, spat-2, F33G12.t1, ska-1,
C53H9.3, xpo-1, pisy-1, 21ur-7955, ZC443.8, F22F1.t6, dhhc-4, C31E10.6, C10C6.8, F13C5.2, rsa-1, rpl-10L, smu-1, T06H11.18, fkb-2, cmtr-2, K09F6.13, lrk-1, F35H12.1, C52E4.8, Y38F2AR.14, ddx-15, tag-65, psme-4, islo-1,
praf-3, cert-1, Y34B4A.15, myrf-1, smr-1, ZK643.9, bath-36, rps-6, acl-6, D2021.5, mmad-1, copa-1, ZK265.11, linc-153, tlp-1, R10E4.1, pqn-71, sax-7, F54D10.5, attf-3, lis-1, pqn-21, idhg-1, elpc-2, chat-1,
K02F2.11, gdh-1, C02B10.3, Y37E3.21, F37C4.5, Y116F11A.8, ZK622.6, rgs-1, pqbp-1.1, K04B12.2, sls-2.8, algn-6, smc-6, ZK632.10, F53F8.10, syx-5, F46F2.12, ccf-1, F44E7.14, F41F3.8, Y41D4A.4, F36G3.3, K11H3.t2, Y24D9A.7, zfp-1,
W10G11.t2, ZC239.6, F22F1.t7, spe-39, B0365.10, D2096.14, prcc-1, C26E6.16, C29F7.t2, slc-30A9, F44E2.8, F09E5.11, Y46E12BL.9, F38E1.6, C16B8.t2, rpl-38, R151.11, C07H6.2, mrpl-17, fbxa-34, tns-1, dnsn-1, tex-2, coh-1, fbp-1,
ego-2, chtb-3, C37H5.16, lbp-4, Y55F3BR.t1, K08F11.6, lin-46, H36N01.4, rpl-30, T19E7.26, C41G11.15, usp-14, enu-3.3, wshc-2, Y39A1A.21, K12H4.5, T26A5.10, cox-6A, F44E7.13, Y41C4A.9, T18H9.9, rsp-1, M7.12, rde-4, F25F6.4,
T10B9.11, F52C12.2, K02E2.11, rict-1, mrg-1, rrf-3, clpp-1, F37F2.4, 21ur-14646, mir-2207, cdt-1, F15G9.5, F41A4.t1, Y23H5A.9, fbxc-33, zfp-3, K01A12.9, arrd-19, F34H10.7, T23C6.4, F35C12.6, B0393.12, Y49E10.16, F09E5.18, set-21,
C34E10.10, Y24D9A.10, mrt-2, ttc-7, W01H2.2, 21ur-5279, F30A10.9, F47G6.t1, bag-1, 21ur-5389, cutl-23, C02B10.72, F13G3.6, lron-10, C41G11.18, T24B8.7, let-754, Y43F8C.t6, F34H10.t1, melo-1, tag-77, rps-17, vbh-1, ric-3, aps-2,
T24B8.10, Y47H9C.14, W04C9.2, spn-4, frm-3, arp-1, rfc-2, ric-19, C24D10.4, tent-5, F38E9.8, zwl-1, rbm-3.2, eif-2gamma, R03G8.4, ecps-1, toca-1, C18A11.t2, C29E4.15, R11.t2, 21ur-13751, cbpl-1, rsp-5, ZK484.6, F13D11.19,
C17H12.32, gbf-1, tfg-1, chd-7, daf-5, lin-35, pri-1, atp-5, dli-1, T19F4.4, Y17D7C.3, F13H6.18, Y57G11C.5, F54D8.7, cdt-2, F15A2.8, goa-1, cul-3, csb-1, aly-2, lir-3, daf-15, wbp-4, uba-2, Y54F10BM.13,
acs-19, nos-3, C18A3.12, osgn-1, 21ur-12120, zip-4, prel-3, cdf-1, 21ur-13444, ruvb-2, srh-269, T24B8.22, 21ur-13301, linc-91, ccch-1, 21ur-8200, W05H12.4, T03F7.8, F10C1.16, 21ur-13032, mir-2, F22D3.4, ari-1.1, dib-1, E03H4.9,
phaf-1, 21ur-15008, cup-2, T06E8.3, Y39B6A.37, ndua-13, T20B12.12, snx-1, 21ur-3838, F16A11.13, rde-3, F20D1.15, R07E4.7, hpo-18, eif-2Bgamma, ZK287.11, rnf-121, mgrn-1, F59A6.11, Y37A1B.t1, C15C7.12, fust-1, F35G12.7, T01B10.8, D2005.4,
nhr-1, Y43E12A.6, R11B5.12, nbet-1, 21ur-2888, 21ur-5956, T19C4.17, snn-1, 21ur-592, adm-2, pnpt-1, sucl-1, F44B9.8, ZC404.1, nfx-1, F46G11.t2, Y49E10.34, 21ur-6864, linc-33, alh-1, gsox-1, W08E3.4, glel-1, imph-1, ife-4,
pph-4.2, 21ur-1908, K09C8.11, C35E7.t1, pccb-1, gsr-1, mbf-1, F27D4.4, K08B5.t1, K04C2.10, wts-1, C34G6.13, cpf-2, dnj-19, 21ur-6651, rps-15, fkb-7, M57.2, pdi-6, sel-10, K01A12.t5, C24G6.10, F54D5.22, 21ur-9682, F57G12.8,
klp-20, 21ur-3718, W01D2.7, F13A7.11, F26G1.1, ZC412.15, sws-1, spas-1, K11H12.8, M70.5, Y41E3.459, W10G11.t1, F38E11.10, rplp-0, F28F8.t2, rnf-1, rft-2, gpb-2, 21ur-12945, C18B12.4, rpl-17, cab-1, ttb-1, F57G12.4, F58F9.1,
mrpl-23, Y116F11A.t1, Y49F6B.8, 21ur-8481, C24A11.13, F18H3.7, tlk-1, atfs-1, arx-2, rps-25, ymel-1, F15G9.t2, F56A8.3, slc-25A42, 21ur-14724, sup-9, dao-5, knl-1, K04C2.11, C41G11.20, T26C11.10, tres-1, thoc-7, 21ur-12468, vps-37,
rpl-15, F09E5.19, phb-1, ubc-9, F14B8.t1, sls-2.7, W06A7.8, lin-14, rpn-5, Y46G5A.18, usp-39, sor-3, tspo-1, mrps-28, sup-39, his-62, plp-2, rpl-21, dhs-11, F54E7.10, Y43F8C.3, C09G1.2, pbs-4, F54F2.13, B0035.15,
ints-11, F59C6.15, srpr-2.2, fahd-1, F40B5.2, C47G2.4, gcc-1, rps-27, Y75B8A.23, F54E4.13, jnk-1, rpb-11, gad-1, ifet-1, lsd-1, his-61, K06A4.t1, dlc-1, 21ur-10524, C18B12.9, lem-2, ssb-1, rpl-14, slr-2, rnr-1,
F59C12.9, 21ur-8185, ZK795.2, F46H5.2, F26E4.16, smy-2, spd-5, 21ur-15099, W03C9.5, wrb-1, 21ur-12759, Y53C12A.3, anr-38, F13H8.2, ajm-1, rpc-1, Y39B6A.13, 21ur-1261, cdk-5, B0412.7, 21ur-8679, 21ur-5629, klp-18, linc-92, C54H2.10,
mev-1, C18A11.13, Y54E10A.10, 21ur-3359, 21ur-12499, spat-3, hint-3, san-1, sym-4, ZC412.12, Y82E9BR.t1, C56A3.5, hpr-17, col-2, brc-1, 21ur-8056, K04B12.8, F57B10.17, C03A3.2, hil-2, rnh-2, aars-2, R03E9.7, vha-8, B0524.6,
aakb-2, C37A5.7, C10G11.17, ddb-1, dnj-10, F41H10.3, smrd-1, che-13, Y38E10A.33, gly-5, sfxn-1.2, T04C9.11, rbx-2, hsp-3, W03F8.4, citk-1, T20D4.13, F46B6.15, hsp-16.2, eif-1, Y57G11C.1135, ZC328.5, tbb-1, Y110A2AL.t2, D1046.2,
hda-6, hut-1, B0432.10, B0348.10, str-12, F08G12.3, 21ur-12807, cey-4, capg-1, mesp-1, T25B6.10, K10C3.13, ify-1, Y54E5A.5, set-26, 21ur-7330, drn-1, nath-10, arf-1, ztf-17, ril-2, F08F3.8, M04B2.4, F12F6.17, nhr-256,
smc-3, F38H4.16, B0546.4, F56F10.2, Y116F11A.9, C18H7.16, rsa-2, Y39G8B.2, F10E9.5, rtfo-1, C09H10.11, uggt-1, 21ur-6602, C49A9.10, M04B2.11, W02H5.2, Y87G2A.18, D1005.4, rsd-3, F57G12.3, txdc-15, nol-10, ciao-2B, C27D6.14, F47G9.6,
Y55F3BR.17, Y45G12B.2, F58F12.1, twk-5, meic-1, npp-1, T28F4.4, Y59H11AR.6, rheb-1, tts-2, F11A10.6, T10B10.11, klp-11, 21ur-7899, ubc-22, T26E3.4, C24D10.47, C27H6.12, yju-2, rsp-6, F31F7.6, T19B4.8, trm-1, scpr-1, abu-13,
ZK994.7, F56C9.10, mrps-18B, sam-4, rgs-6, T04C10.8, plrg-1, T06G6.15, phip-1, C01G8.10, F28D1.13, Y41C4A.11, pik-1, C14F11.15, linc-103, nra-4, rpl-31, mir-4936, F55F10.1, lin-53, T12G3.11, mdh-2, unc-38, aex-5, mir-55,
mir-8201, cogc-4, syd-2, T01H3.3, C01F6.15, 21ur-8889, plpp-1.3, C06E4.4, F26F12.3, skn-1, T15B7.15, taf-8, H14A12.8, W03C9.9, Y17G7B.18, K05C4.9, 21ur-10890, C31H5.4, let-858, linc-143, F08G2.4, E01H11.t1, C08D8.6, H08J11.t3, rpl-9,
21ur-8258, hsp-1, slmp-1, W03B1.9, R01H5.t1, T25B6.t2, 21ur-12264, B0205.1, K09F6.10, act-4, taf-7.2, sdhd-1, F52H2.t2, Y41C4A.17, taf-3, sys-1, F36H1.13, F09E5.9, R04F11.5, C34F6.18, T07E3.3, W03C9.t1, gmps-1, ida-1, R07E3.4,
stn-1, npp-15, tag-266, mans-3, F22E12.9, Y58A7A.5, T04C12.27, T13C5.6, eif-3.G, cdc-7, F10G8.11, hmp-1, mir-1831, wdr-20, 21ur-10612, 21ur-14492, VW02B12L.t1, Y53G8AM.8, F54C9.16, Y104H12D.2, M163.14, C38C6.9, C27A7.5, C43G2.t1, lst-6,
allo-1, tbcd-1, pqbp-1.2, dmd-6, pid-3, rps-15A, F29G9.10, mrpl-37, cept-2, C15F1.14, tftc-1, T01B4.t1, shc-1, nduv-3, C35D10.18, F31B12.t1, cct-5, Y62F5A.12, hpr-9, T14B1.1, clec-104, D2096.7, mec-6, K11D9.7, pho-11,
lmtr-3, lgg-2, kin-29, hyl-2, F10E9.11, ave-1, htz-1, C33C12.1, C08G9.1, W01D2.9, T06H11.t2, C08B6.8, C15C6.t1, Y38C1AA.1, Y54E10BR.2, wht-3, ooc-3, unc-32, Y59E1B.5, tag-267, zipt-9, T02E1.2, bath-42, klp-13, lsm-5,
pir-1, fbxc-54, C24D10.6, rbx-1, pab-1, clsp-1, C25F6.1, paqr-2, hpo-9, atp-2, C17E4.15, eea-1, mpdu-1, aqp-9, pash-1, Y46G5A.40, row-1, F42H10.2, 21ur-12119, arp-11, dpy-30, W02H5.17, K02H8.5, M04F3.5, W09G10.t1,
micu-3, ndab-2, mrpr-1, ZK816.8, aakg-5, prel-1, C17C3.22, kbp-5, B0207.6, ZK154.4, F25H9.7, zoo-1, Y7A9D.t3, C54E4.10, tads-1, alg-1, rpoa-1, fld-1, sld-2, Y82E9BR.19, VW02B12L.2, hmg-1.1, F10D7.5, M88.10, Y44A6C.1,
21ur-12756, W04B5.5, F19C6.9, T23H2.6, H28G03.2, dot-1.1, F55F3.9, Y43F8C.7, srrt-1, scyl-1, gphr-1, unc-73, Y48C3A.20, aha-1, K01G5.11, rpl-41.2, C47G2.6, F08G2.15, gex-3, tbcb-1, K10B3.5, emc-6, F47D12.9, C33A12.3, col-185,
Y49E10.32, B0393.10, sym-3, cnb-1, F18C5.13, Y111B2A.33, C37H5.15, Y32G9A.13, F16A11.7, F25D1.11, Y51H7BR.t1, flp-23, got-1.2, Y59E1B.t2, ndua-8, mdf-2, ints-4, unc-116, C29F7.2, uba-5, rps-23, ubh-1, smgl-2, rab-7, M163.20,
phf-34, vdac-1, txdc-9, his-67, Y71H2AM.20, C49G7.10, sls-2.14, tin-9.1, denn-4, rpl-3, C25A1.17, F38E11.14, C06B3.7, C08B11.13, pigx-1, 21ur-12380, K11H12.13, F13E9.11, C28G1.t1, sdc-2, atg-3, ubr-5, T04A8.8, F01D5.12, mcm-4,
acly-1, clec-87, vha-10, unc-23, kel-3, snx-13, K01F9.7, eor-2, daf-16, efl-1, epg-2, F25F6.t1, T04C9.8, T28D6.15, rpl-4, K10C3.5, mel-26, nhr-64, Y41E3.8, ept-1, F25H2.15, T25C12.8, ppk-1, acs-4, inx-13,
crh-1, 21ur-12279, H06A10.3, C18A3.13, linc-118, F53B3.12, lias-1, R74.11, W04D2.14, C30E1.9, F42D1.t1, C53A5.13, C24H11.2, xbx-6, T14G11.1, 21ur-15624, pdp-1, T13H2.6, vps-60, ugt-18, fbxb-85, W05H7.1, sec-16A.2, 21ur-13550, tag-294,
F58A3.6, 21ur-14718, F52D10.7, R05H5.3, M02F4.t1, tub-2, F11C1.1, 21ur-13616, clec-126, aars-1, ikke-1, C06B3.6, T10B5.3, F44E2.9, mir-62, F41A4.3, rpb-8, M01E5.t1, F45E4.15, K09C8.t1, ltd-1, F56D5.4, C46C11.5, gst-27, vha-11,
M01H9.3, otub-2, acy-3, trmt-10A, F54E4.10, sls-2.15, F48F7.6, urm-1, M106.6, F16A11.8, 21ur-9650, F22F1.6, wve-1, C29E4.13, unc-60, F32D8.13, ife-2, K11E4.t6, pbs-7, M110.3, F22F4.8, H06I04.3, K04C2.t3, tomm-20, F48G7.4,
nuo-3, F42C5.16, R11.t3, ZK593.13, symk-1, mig-38, exos-2, F55A4.12, T15B12.t1, isp-1, Y53F4B.11, 21ur-13424, T26C11.4, com-1, C32A3.7, dxbp-1, cpsf-1, 21ur-8870, T23F11.10, svh-2, C54C6.9, mir-53, 21ur-1139, 21ur-13723, Y106G6D.5,
tpp-2, cku-80, R05F9.14, C40H5.13, F58B3.6, F38B7.3, his-42, ndua-1, met-1, C56A3.4, btbd-10, T08A9.16, F40F8.11, M03F4.12, kvs-3, sin-3, prp-8, dlst-1, F09B9.7, rpt-4, sri-5, agl-1, 21ur-2786, abtm-1, R148.3,
21ur-2216, Y61A9LA.10, npp-18, cash-1, Y75B8A.7, ben-1, rps-9, C18F10.7, mrps-21, rplp-2.1, C34E11.20, C37A5.12, 21ur-14295, 21ur-1359, rpl-7, F09G8.7, C02C6.5, F47G4.9, Y2H9A.6, Y7A9D.t2, ztf-7, 21ur-8662, nsf-1, 21ur-7304, W03A5.2,
supr-1, zak-1, F26D12.99, kin-1, K07D4.2, gldi-2, his-6, lpd-2, M01G5.1, romo-1, Y47G6A.3, T23F1.8, pigm-1, patr-1, Y48B6A.23, nduv-2, F59D12.11, ciao-1, Y41E3.7, Y76B12C.6, sma-9, icmt-1, let-630, pmlr-1, Y77E11A.7,
F10E7.12, 21ur-1357, C34D10.1, vha-13, F55G7.6, tcab-1, C45B11.9, ent-6, K05F1.6, C45G9.2, Y75B12B.11, nol-56, 21ur-2427, lgl-1, Y48B6A.21, tba-2, C09E7.4, cct-6, Y44A6C.4, M117.3, exos-8, K08E7.t1, rad-23, pdtf-1, jph-1,
F37A4.10, F59B1.8, nap-1, cox-6B, rbm-26, B0280.22, T14F9.13, C09B7.2, hst-6, T13H2.9, M01E5.4, mys-1, srpa-68, K02A4.11, ntl-11, cyp-33C8, C26F1.13, T26G10.1, T04A8.17, VC5.2, cmk-1, T28B11.21, krr-1, ngat-1, hgap-2,
F38E11.9, T09B9.4, F32D8.17, mrps-17, T04C12.26, ift-81, K08E5.7, F43A11.8, T26C11.t1, nbs-1, rgef-1, F33H2.3, H06A10.t1, rpl-36, W01C8.5, rpl-37.1, sec-5, F33G12.9, drr-2, F26F2.7, enol-1, dhhc-1, tpan-1, wip-1, phka-1,
malt-1, vps-72, unk-1, npp-5, F59E12.14, C41C4.9, F55A11.13, C29F7.t3, C04A11.t1, pigb-1, gly-12, smu-2, W06H8.15, rpl-6, coq-3, F17E5.2, 21ur-10250, sax-2, F29A7.6, car-1, usp-4, Y46E12BL.2, spr-4, F17C11.15, srpa-72,
C27C12.1, prmt-1, C15F1.15, ahcy-1, C14C10.8, T04C12.29, C26C6.14, Y82E9BR.30, F31E8.8, T20F10.2, ZC477.3, C46C2.8, pnc-1, T01B10.13, R13G10.5, F29A7.3, F45F2.10, ncs-2, attf-2, C30B5.2, unc-37, unc-50, F29C4.12, hxk-2, cyn-1,
H08J11.t5, C07A9.9, F35D11.4, Y54F10BM.9, sec-15, cyp-25A4, larp-1, unc-112, F59C6.19, ttll-4, F10C2.12, F35G2.3, rpa-2, epg-7, rps-19, anr-36, cdc-73, rfl-1, prp-31, kup-1, mat-1, Y53F4B.36, F53F4.12, H28G03.8, mir-71,
Y67D2.5, spt-16, hil-7, C18A3.14, swsn-7, F22B3.16, D1046.t1, T16G1.9, K07B1.7, R12E2.18, phf-14, C08H9.16, K04G2.13, T28B11.18, sls-2.5, cytb-5.1, C25F6.12, mir-8209, Y38A10A.7, C54D2.14, T28B11.17, cyc-2.1, sluh-7, frg-1, Y7A9D.65,
T28B4.14, R12C12.6, pkc-1, T05A8.9, C07H6.9, 21ur-10433, 21ur-14317, ttc-5, crn-1, F59A2.7, F59D12.5, rpl-13, W08G11.6, R07E5.17, ech-5, hrpf-1, lact-9, C42D4.18, sma-2, sec-61.A, pqn-59, rpl-35, rte-4, zip-1, R12H7.6,
WBGene00021803, C33G3.12, F40F9.15, ftt-2, K07C10.3, tbc-11, F55C10.8, F32B5.9, let-70, acc-4, Y54G11A.2, mics-1, WBGene00017915, cec-5, F59A2.5, linc-22, pbs-1, sbt-1, haf-3, dap-1, C29E4.12, C09E7.7, F07F6.2, pqn-20, K08F11.7,
gcn-1, F58A4.6, W10C8.14, fubl-2, txbp-3, rpl-34, ska-3, ubc-12, calf-1, cwf-19L2, cdk-7, ndx-6, F32A6.t1, ztf-9, ubq-1, Y43D4A.t2, skih-2, F53C11.5, lin-59, tofu-1, aps-1, R53.11, F25B5.3, nyn-2, pfd-5,
disl-2, tyr-3, egl-21, K07C10.t1, melo-2, D1007.20, F15B9.14, Y111B2A.32, rnp-6, pan-1, T06H11.17, T28D6.13, F14B4.t2, ekl-4, dyf-3, K04G7.1, phm-2, F31A3.5, icd-1, F47B10.11, nas-4, C01C4.5, F31E8.20, C54D10.10, hach-1,
cdc-14, nhr-47, gmeb-1, rps-7, Y87G2A.1, ZC449.10, vps-24, Y52B11A.3, saeg-2, Y69E1A.9, vha-9, F19H6.t1, B0205.9, K10H10.14, F55A11.11, F26E4.14, Y57A10A.38, kbp-4, Y18D10A.4, nuaf-1, 21ur-14318, tag-322, C46F11.8, mtg-1, pcca-1,
F42G8.16, ZK970.11, 21ur-15024, Y48A6B.3, uev-1, F25E5.1, cyn-7, F22F1.9, F43C9.t1, seip-1, hid-1, rike-1, F27C1.2, knl-2, mob-3, rpn-11, T19H5.4, F28C1.1, atad-3, C14B9.15, R13A5.16, T12B3.8, K07E3.2, ZK622.4, mrck-1,
sng-1, Y37A1B.333, hrpf-2, rocf-1, din-1, zyg-9, T09F3.4, F58G1.11, 21ur-5697, Y94H6A.5, T10B9.12, WBGene00021837, pbrm-1, F42A10.t2, T27D1.4, frm-10, pqn-51, sqd-1, npp-12, dpy-27, ceh-100, 21ur-15293, sec-61.G, 21ur-14590, T05A12.4,
taf-6.2, cor-1, pde-6, Y55F3AM.9, rsp-3, F48A11.4, imp-2, mog-3, W01H2.11, Y65B4A.8, fce-2, dnj-14, ctf-4, mboa-7, 21ur-6279, ubxn-3, F54D11.4, hrpr-1, K09F6.14, H08J11.13, mtx-1, Y4C6B.3, C26F1.14, gpb-1, nas-10,
Y38F2AL.10, anr-58, mlk-1, rbm-5, try-5, simr-1, mnk-1, asic-2, W08E12.7, K02G10.14, his-41, C06A5.3, C24F3.2, ZK154.8, arf-6, pcm-1, cpr-9, cua-1, Y74C9A.6, F14E5.2, ddp-1, 21ur-15670, pcf-11, taf-5, ippk-1

Factor: ceh-82 (Homeobox domain-containing protein)
